taletrectinib
Homo sapiens, Probes & Drugs

Targets (4):
- NTRK1 (neurotrophic receptor tyrosine kinase 1): inhibitor
- NTRK2 (neurotrophic receptor tyrosine kinase 2): inhibitor
- NTRK3 (neurotrophic receptor tyrosine kinase 3): inhibitor
- ROS1 (ROS proto-oncogene 1, receptor tyrosine kinase): inhibitor; drug target
